# LINC01351

Organism: Homo sapiens
Source: Enrichr library lncHUB lncRNA Co-Expression
Set type: genes whose expression correlates most with the named gene across public RNA-seq samples
Resource: https://amp.pharm.mssm.edu/lnchub/

Genes (100):
B3GAT1, PCDHGC4, GRID2, PEA15, ADAM22, NLGN2, VXN, ADGRB3, FEZ1, WASF3, PCDHGB7, LHFPL3, NCAM1, SLAIN1, LHFPL4, SLC35F1, NRXN2, EPN2, CACNG7, PCDHGA2, TRIM9, KCNJ10, FMN2, NLGN3, CADM2,
PPP2R2B, MAP2, PCDHGB5, MIR9-1HG, PCDHGB2, DSCAM, PCDHGA8, NTRK3, PCDHGA4, FXYD6, RND2, PCDHGA5, ATAT1, PCDHGA6, OLIG1, LSAMP, PCDHGA7, BAALC, APBA2, ASIC1, BCAN, MMD2, GPM6B, GRIA4, PCDHGB3,
CDH10, CLASP2, PCYT1B, ATP1B2, CSPG5, PCDHGB1, PCDHGC3, PCDHGA11, PCDHGA12, SYT11, TMOD2, CADM4, NIM1K, DNER, ALDOC, OLIG2, GRIA3, DCLK2, CDH20, FAM168A, QKI, APC2, PURG, AMER2, DENND5A,
BRINP3, MTSS2, GPM6A, NRXN1, NCAN, SLITRK2, PHYHIPL, CTNND2, PCDHGB6, LRRTM3, RASSF2, SCD5, PCDHGC5, PCDHGA3, ZDHHC22, GRIK4, PCDHGA9, ASTN1, PCDHGA1, PDZD4, PCDHGB4, RFTN2, HEPACAM, GAREM2, PCDHGA10
